Organism: Homo sapiens
Source: miEAA, miRWalk GO mature

microRNAs (9):
hsa-miR-1-3p, hsa-miR-124-3p, hsa-miR-16-5p, hsa-miR-192-5p, hsa-miR-215-5p, hsa-miR-30a-5p, hsa-miR-335-5p, hsa-miR-375-3p, hsa-miR-615-3p

microRNA set: GO0046541 saliva secretion
